ammonium transmembrane transport
Canis lupus familiaris, Gene Ontology annotations

The process in which ammonium is transported across a membrane. Ammonium is the cation NH4+.

Identifier: GO:0072488
Synonyms: ammonium membrane transport
Parent terms: is a transmembrane transport; is a nitrogen compound transport
Aspect: biological process
Evidence codes: IBA biological aspect of ancestor; IDA direct assay; IEA electronic annotation; ISS sequence or structural similarity

Genes annotated directly (7):
- AQP8 (aquaporin 8): involved in, IEA
- RHCG (Rh family C glycoprotein): involved in, IDA PMID:15929723; IEA; IBA; ISS
- SLC12A2 (solute carrier family 12 member 2): involved in, IEA
- RHCE (Rh blood group CcEe antigens): involved in, IEA
- RHBG (Rh family B glycoprotein): involved in, IDA PMID:15929723; IEA; ISS; IBA
- AQP1 (aquaporin 1): involved in, ISS; IEA
- RHAG (Rh associated glycoprotein): involved in, IEA; IBA; ISS
